microRNA set: TALDO1
Species: Homo sapiens
Database: miEAA, NPInter mature

microRNAs (11):
- hsa-miR-543
- hsa-miR-33a-3p
- hsa-miR-324-3p
- hsa-miR-766-3p
- hsa-miR-3143
- hsa-miR-378a-5p
- hsa-miR-22-3p
- hsa-miR-572
- hsa-miR-586
- hsa-miR-148b-3p
- hsa-miR-4310
